# TG(20:3n6/18:0/18:3(9Z,12Z,15Z))

Organism: Homo sapiens
Source: Harmonizome dataset HMDB Metabolites of Enzymes
Set type: metabolite
Association: protein-metabolite associations by manual literature curation
Measurement: association by literature curation

Genes (34):
DGAT1, LIPG, CETP, LIPC, CES1, APOE, APOA1, APOA4, CPT2, DGAT2, MTTP, APOA5, CPT1B, PLB1, MGLL, APOC3, MOGAT1, APOB, SLC27A1, CD36, PNPLA4, CPT1A, PNLIPRP2, LIPA, CEL,
LIPE, MOGAT3, LPL, PNPLA3, PNLIPRP1, MOGAT2, LIPF, PNLIP, P4HB

Link: http://www.hmdb.ca/metabolites/HMDB53694
